Organism: Danio rerio
Source: Alliance of Genome Resources disease annotations
Evidence codes: IEA electronic annotation; TAS traceable author statement

Associated genes (15):
- myh7 (myosin heavy chain 7): implicated via orthology, IEA based on MYH6 (Hsa)
- cacna1db (calcium voltage-gated channel subunit alpha1 Db): implicated via orthology, IEA based on Cacna1d (Mmu)
- scn12aa (sodium channel, voltage gated, type XII, alpha a): implicated via orthology, IEA based on Scn5a (Mmu)
- agt (angiotensinogen): implicated via orthology, IEA based on AGT (Hsa)
- smyhc1 (slow myosin heavy chain 1): implicated via orthology, IEA based on MYH6 (Hsa)
- myh6 (myosin, heavy chain 6, cardiac muscle, alpha): implicated via orthology, IEA based on MYH6 (Hsa)
- smyhc3 (slow myosin heavy chain 3): implicated via orthology, IEA based on MYH6 (Hsa)
- gnb2 (G protein subunit beta 2): implicated via orthology, IEA based on GNB2 (Hsa)
- scn5lab (sodium channel, voltage gated, type V-like, alpha b): implicated via orthology, IEA based on SCN5A (Hsa), Scn5a (Mmu)
- cacna1da (calcium voltage-gated channel subunit alpha1 Da): implicated via orthology, IEA based on Cacna1d (Mmu)
- hcn4l (hyperpolarization activated cyclic nucleotide-gated potassium channel 4l): implicated via orthology, IEA based on HCN4 (Hsa)
- smyhc2 (slow myosin heavy chain 2): implicated via orthology, IEA based on MYH6 (Hsa)
- ank2b (ankyrin 2b, neuronal): implicated via orthology, IEA based on ANK2 (Hsa)
- hcn4 (hyperpolarization activated cyclic nucleotide gated potassium channel 4): implicated via orthology, IEA based on HCN4 (Hsa) | implicated, TAS PMID:28803248
- ank2a (ankyrin 2a, neuronal): implicated via orthology, IEA based on ANK2 (Hsa)

Disease: sick sinus syndrome
A condition caused by dysfunctions related to the SINOATRIAL NODE including impulse generation (CARDIAC SINUS ARREST) and impulse conduction (SINOATRIAL EXIT BLOCK). It is characterized by persistent BRADYCARDIA, chronic ATRIAL FIBRILLATION, and failure to resume sinus rhythm following CARDIOVERSION. This syndrome can be congenital or acquired, particularly after surgical correction for heart defects.
Identifier: DOID:13884
Synonyms: Sick Sinus Node Syndrome; Sinus Node Disease; Sinus Node Diseases; sinus node dysfunction; sinus node infection
Parent terms: is a sinoatrial node disease; is a syndrome; is a Sinus Arrhythmia; is a Heart Block
